Organism: Drosophila melanogaster
Source: GTRD 18.06
Method: at least one ChIP-seq meta-cluster of the factor in the promoter, -1000 to +100 bp from the transcription start site

Bound genes (770):
E(z), Rme-8, lncRNA:CR44712, Tsp42El, fray, Ns2, Ssl1, rdgB, CG12942, CG5555, RpL18A, C1GalTA, lncRNA:CR43717, Dpit47, CG1640, CG34056, CROT, lncRNA:CR43704, PolD2, lncRNA:CR45808, Pal1, lncRNA:CR45820, SerRS, lncRNA:CR44498, CG9743,
Sesn, Rdh1, lin-52, Nepl20, CG12093, CG34289, Usp12-46, tRNA:Met-CAT-1-2, zormin, Sptr, CG3842, Best1, Reg-5, Ripalpha, CG8788, ph-p, Cyp6a16, CG6983, Lon, CG13073, CG14100, CG2865, l(2)k09848, CG17982, CG3603,
lncRNA:CR31044, gish, ds, alt, tRNA:Tyr-GTA-1-8, l(2)k01209, rumi, SCOT, NK7.1, CG42375, Pdrg1, Cdk12, trh, bib, hid, larp, CG11357, lncRNA:CR43716, RpS7, spidey, RapGAP1, CG32176, CG13390, Cyp4d20, Mef2,
Helz, sm, ND-42, Rtel1, FBgn0266441, lncRNA:CR43287, SAK, Inx7, tRNA:Gln-TTG-2-1, CG12643, CG2004, sol, Cht11, CG13101, brm, Gs2, snoRNA:U49:66Db, Atg2, E(spl)m3-HLH, PIG-F, CG10383, CG9981, Brf, Hex-A, FBgn0019643,
CAP, Ids, lncRNA:CR45754, Piezo, mamo, nebu, Adhr, lncRNA:CR44636, CG1275, sff, CG5611, sty, CG8100, asRNA:CR46145, CG1227, Elp6, ft, jar, lncRNA:CR44091, AsnS, Srp72, gro, Vinc, Mgstl, CG13018,
lncRNA:CR32660, Atg17, CG17646, Tsp5D, CG10738, CG9641, frc, Dp, CG32369, MFS18, CG33116, Mcad, fws, CG17260, Inx2, Gk1, CG4743, Pih1D1, Rnp4F, CG42637, CG42268, Mtl, Cpsf100, tRNA:Leu-CAA-2-2, CG10747,
lncRNA:CR44936, Rsbp15, CG31145, Cp190, Syx4, CG8372, aay, CG8142, aph-1, CG11309, CG4914, asRNA:CR44429, Ten-a, CG31789, Sclp, Apoltp, Usp30, Syp, asRNA:CR45804, His3.3B, lncRNA:CR45650, for, MFS10, P5CDh1, Karl,
Gpat4, asRNA:CR45270, grp, CG4593, SCaMC, CG9147, Cpr72Eb, Fer2LCH, lncRNA:CR44709, Ide, row, stg, l(1)G0320, asRNA:CR43257, pre-mod(mdg4)-U, fzr, Nup35, rdog, TRAM, trio, CG4860, AnxB10, HPS1, ND-75, CG17834,
app, CG4766, Sarm, CG8079, CG8320, lola, Atpalpha, CG3165, CG32982, CG9338, CG17294, tRNA:Tyr-GTA-1-7, jigr1, Eno, out, CG32115, cag, Argk1, Jheh1, CG8034, CG7601, CG12268, Rtca, melt, CG15771,
E23, RpL14, Ugalt, lncRNA:CR42657, CG3437, CG42694, FBgn0028336, org-1, Btk, RpS27, CG34221, lncRNA:CR43837, asRNA:CR43243, Pde6, lncRNA:CR43436, Coq4, asRNA:CR45999, Nubp2, CBP, MRP, CAH3, CG13016, MESR4, Mad, CG13501,
pre-mod(mdg4)-C, CIA30, CHMP2B, lncRNA:CR44699, C901, Nepl19, CG13670, Osi24, lncRNA:CR34335, CG32767, pico, PIG-Q, APP-BP1, CG5098, lncRNA:CR44503, E(spl)m7-HLH, CG1792, CG8892, cmb, CG10433, PIG-L, CG32182, CG15628, St2, FBgn0259700,
CG42747, Stt3A, chb, Kah, FBgn0037010, RpL32, ERR, CG5953, CG45065, Phyhd1, l(3)04053, htl, Xe7, CG31778, Tina-1, Cht7, rt, blot, Hnf4, Gapdh2, scaRNA:MeU5-C46, CG4496, CG13876, mir-2491, sds22,
lncRNA:CR44149, CG11041, rdgC, lncRNA:CR43650, gce, lncRNA:CR44867, CG34038, CG32512, RasGAP1, CG18622, lncRNA:CR44299, Amun, Nup37, CG42837, CG32100, CG13921, CG17778, tmod, CG32687, Pex11ab, CG1208, snoRNA:Psi28S-3327a, Cnx99A, snoRNA:Psi18S-1377a, CG13038,
Pyroxd1, asRNA:CR46044, Alh, CG8360, CG34398, fz3, snoRNA:Psi28S-2562, Irbp18, Reck, ps, Gdap2, Ufsp1, lncRNA:CR44619, CG7737, cpo, snoRNA:Psi28S-2626, aos, snoRNA:Psi18S-1295, Hsc70-5, CG8420, cry, pre-mod(mdg4)-AE, psidin, OtopLa, CG13204,
RpS28b, Bdp1, CG4558, Hexo2, CLIP-190, CG9921, Art3, Hers, ver, Lpin, ND-SGDH, CG44286, CngA, CG32137, shep, CG7720, dpr14, eIF2Bbeta, CG5757, Sqor, pre-mod(mdg4)-AB, tRNA:Glu-CTC-3-1, CG18428, CG1632, Fatp2,
CG42353, CG11151, twz, Fbxl4, CG10602, Tet, Pax, Reph, jbug, Idh3g, Ip6k, Msp300, lncRNA:CR44681, CG2772, CG10555, tyn, fliI, DNaseII, CG43658, CG1888, GstE13, Cyp6u1, PIG-G, Pak, CG12316,
yin, lncRNA:CR45052, puc, CG9288, Mkk4, cnn, wtrw, CG12194, tou, Hs3st-A, CG3625, p38a, Dsp1, CG31075, Tsf2, CG5910, deltaCOP, Svil, pigs, by, Polr2B, px, CG15211, Fbw5, SNF4Agamma,
lncRNA:CR46090, CG10702, CG2258, Rev1, CG34206, lncRNA:CR45054, alc, Act5C, Cyp6v1, Fem-1, CG44838, Fkbp14, HP6, brwl, sls, lncRNA:CR43644, lncRNA:CR45552, CG8353, Nelf-E, cnc, spi, mgl, magu, CG6330, CG34242,
lncRNA:CR45906, SkpA, js, CG17271, Atet, CG9784, CG3009, pod1, CG15784, CG3638, Dic1, CG5254, CG7183, CG12877, Snx21, CG5758, capu, CG7632, Mal-A5, Mtpbeta, CG6178, trol, CG7849, CR15345, Arl1,
CG2816, CG7394, Mec2, CG2930, dpr20, unc-5, Pmm2, CG13126, CG9004, GNBP3, lncRNA:CR44723, CG9815, Fmo-1, rdx, CG4199, CG1785, Tob, RpS4, ckn, lncRNA:CR42794, IntS6, chif, slv, prtp, FBgn0265180,
papi, lncRNA:CR44281, aru, CG14984, Dus2, lncRNA:CR44222, Mnat9, pre-mod(mdg4)-E, Lmpt, Gbs-76A, osp, scny, lncRNA:CR45595, CG6565, CG7988, Ldh, CG10527, spri, lncRNA:CR31840, snoRNA:U49:66Da, lncRNA:CR45419, CG34417, sut1, Hpf1, CG32243,
Trp1, Mhcl, Polr3E, CG7943, E(spl)mdelta-HLH, Fer1HCH, grh, tnc, Sk2, lncRNA:CR45668, moody, Adh, Ac13E, pnut, Dtwd2, CG17726, CG4408, CG6770, RpS19b, nej, dnc, beta4GalNAcTB, prage, Pura, CG1607,
pdgy, ND-ASHI, mRpL41, fw, Pgk, CG9399, CenG1A, CG7099, Adgf-A2, lncRNA:CR44285, amon, CG4586, peng, CG18128, CG9522, Fsn, Kal1, Timp, lncRNA:CR44339, FBgn0266452, Lipt1, HmgZ, Setd3, Eip75B, Treh,
CG6231, CG13933, chas, CG10338, RpL7, FBgn0033465, CG10077, CG43736, ClC-a, CG11710, lncRNA:CR44589, CG15822, GstT1, bowl, CG10584, CG13566, Ing5, qsm, CG10165, regucalcin, CHES-1-like, asRNA:CR45827, alphaCOP, pre-mod(mdg4)-AD, pre-mod(mdg4)-W,
Poxm, elav, RanGAP, Cnep1r2, Gprk2, nw, CG17075, CG9801, shn, CG6204, CG7330, Gyc76C, Fhos, Tgi, CG3552, nord, lncRNA:CR44985, FBgn0265191, CG17104, sick, lncRNA:CR45306, hdly, RhoBTB, Mob2, CG44569,
Rrp40, CG1602, lncRNA:CR32636, CG10413, CG6891, Rtnl1, Alp12, Sobp, pre-mod(mdg4)-X, Dh31-R, SMC6, Hibch, CG1907, mRpS10, mal, Tcs5, chn, CG9514, caly, CG14207, CR42490, SLIRP2, Pino, Obp83g, pre-mod(mdg4)-V,
CG8531, CG45544, lncRNA:CR44651, CG13919, Acat1, Gcn5, Hs2st, CG17121, CG4338, CG31808, PNPase, Adck1, CG13085, bbx, pre-mod(mdg4)-Y, CG7627, bbg, 140up, Aptx, lncRNA:CR44605, Ent2, FBgn0264816, DIP1, Bhmt, msi,
Ptpmeg2, Rab5, bin3, lncRNA:CR44810, tty, mRpS23, CG14502, CG16721, orb2, sea, RluA-1, Bacc, CG2811, JMJD7, yki, mrj, lncRNA:CR44537, Ac78C, CG18476, sbb, mlt, CG7694, GrlHz, lncRNA:CR45568, CG31807,
Wdr37, Reps, CG7029, Cchl, GstT4, CG13058, FBgn0086031, U2af50, lncRNA:CR44635, l(2)gd1, Elp5, mRpL23, Ucp4A, tank, Ank2, mrt, CG43783, Lk6, bves, CG8036, CG34316, numb, lncRNA:CR44655, CG4709, CG13082,
ed, Atg4b, MED30, CG9471, CG1142, Cad89D, MYPT-75D, Trmt6, CG1635, CG34126, CG17896, asRNA:CR44512, tutl, lncRNA:CR45251, CG9948, Hmt4-20, Chro, Ino80, RpS20, Trpm, Lip4, lncRNA:CR43963, asRNA:CR45281, Ciao1, Obp99b,
CG5321, CG3032, Acbp1, C3G, Atg18a, Gug, Lamtor3, AMPdeam, stv, tin, CG7369, sgg, POSH, CG42524, lncRNA:CR44547, CG45064, CG15172, Golgin97, CG13631, eIF4EHP

Factor: ouib (ouija board)
